Gene set: SH-6 compound
Species: Homo sapiens
Database: Harmonizome dataset CTD Gene-Chemical Interactions
Link: http://ctdbase.org/detail.go?type=chem&acc=C516024
Set type: chemical
Association: gene-chemical associations by manual literature curation
Measurement: association by literature curation

Genes (11):
BCL2L1, BCL2, CCND1, CASP9, RELA, CDKN1B, AKT1, XIAP, CDKN1A, CASP3, BAD
